Organism: Homo sapiens
Source: Harmonizome
Sets of genes/proteins extracted from pathway figures in research publications using optical character recognition, updated for 2024

PMC3163143__F3: ADAM10, APP, CDH1, RAE1, SKP2
  Genomic and non-genomic actions of all-trans retinoic acid (ATRA) (Pathway Figure Optical Character Recognition, )
PMC3053348__F7: MYD88, S100B, TLR2, TLR3, TLR9
  The Danger Signal S100B Integrates Pathogen- and Danger-Sensing Pathways to Restrain Inflammation (Pathway Figure Optical Character Recognition, )
PMC2702690__F9: BMP2, MTOR, NES, STAT3
  Molecular Mechanisms of HIF-1A Modulation Induced by Oxygen Tension and BMP2 in Glioblastoma Derived Cells (Pathway Figure Optical Character Recognition, )
PMC3119520__F7: GALE, GALT, SPR
  Predicted d-galactose network in Y. pestis (Pathway Figure Optical Character Recognition, )
PMC2756021__F3: BAD, BAX, BID, FAS
  Neuroprotective Effects of the Complement Terminal Pathway During Demyelination: Implications for Oligodendrocyte Survival (Pathway Figure Optical Character Recognition, )
PMC3175712__F1: APC, CTNNB1, GSK3A, GSK3B, TAF2
  (A-C) Schematics of Wnt signaling components in the absence of a Wnt signal (A), the presence of a Wnt signal (B), and the presence of a Wnt signal blocked by the displacement of Tcf7l2 by dnTcf7l2 (C) (Pathway Figure Optical Character Recognition, )
PMC2989631__F1: ATM, BRCA1, HERC2, MDC1, RNF168, RNF8
  DNA damage response (DDR) pathway (Pathway Figure Optical Character Recognition, )
PMC2723817__F1: CCL2, CCR2, CXCL1, CXCR2, HDAC2, SLPI
  Targeting lung inflammation: novel therapies for the treatment of COPD (Pathway Figure Optical Character Recognition, )
PMC2984612__F1: BID, CAD, FADD, FAS
  Cellular FLICE-inhibitory protein: an attractive therapeutic target?. (Pathway Figure Optical Character Recognition, )
PMC3126020__F1: GLI1, GLI2, GLI3, PTCH1, SMO, SUFU
  Hedgehog signaling pathway in vertebrates (Pathway Figure Optical Character Recognition, )
PMC2793058__F10: CFTR, JAK1, STAT1
  IFNG signaling pathway in retinal pigment epithelium (Pathway Figure Optical Character Recognition, )
PMC2797892__F10: EIF4E, JAK2, MTOR, STAT3
  Pathway induction after pathophysiologic stimulation of BSMC by three coordinate stimuli: strain, hypoxia, and damaged matrix (Pathway Figure Optical Character Recognition, )
PMC2727567__F1: C3, C4A, FH, MASP1, MASP2
  Unwelcome Complement (Pathway Figure Optical Character Recognition, )
PMC2864453__F1: CD14, CD40, RELB, TLR4, TRAF6
  Nuclear factorKB (NFKB) can be activated by a multitude of different stimuli, like TNFA, LPS and CD40L (Pathway Figure Optical Character Recognition, )
PMC3184251__F1: FADD, TNF, TRADD, TRAF2
  Smac mimetics and TNFA: a dangerous liaison? (Pathway Figure Optical Character Recognition, )
PMC2917906__F1: ADAMTS5, IHH, RELA, RUNX2
  HIF-1A and HIF-2A have different functions in the cartilage (Pathway Figure Optical Character Recognition, )
PMC2759143__F3: MTOR, REL, RELA
  Different signaling pathway mediated by A3(IV)NC1 (Pathway Figure Optical Character Recognition, )
PMC2981059__F6: AR, EGF, PTEN, RELA
  HER/HER2-PI3K-Akt-NFKB-elicited pathway in prostate cancer cells (Pathway Figure Optical Character Recognition, )
PMC2815132__F1: COMT, DBH, PNMT, TH
  Dopamine Synthesis Pathway: Dopamine's synthesis pathway begins with the amino acid tyrosine and is regulated by the activity of tyrosine hydroyxylase (Pathway Figure Optical Character Recognition, )
PMC3161051__F7: APC, CAT, CTNNB1, LRP5, LRP6, NIN
  Rad6B/Beta-catenin regulation in breast cancer cells with autocrine Wnt activity (Pathway Figure Optical Character Recognition, )
PMC10373097__S1: MTOR, PLN
  Rationally designed cancer vaccine based on NIR-II fluorescence image-guided light-triggered remote control of antigen cross-presentation and autophagy (Pathway Figure Optical Character Recognition, )
PMC2874225__F1: DMC1, RAD51, SPO11
  The DSBR and SDSA meiotic recombination models (Pathway Figure Optical Character Recognition, )
PMC3172101__F1: AMOT, CD44, WBP2
  New additions to the Hippo pathway in flies (a) and man (b) (Pathway Figure Optical Character Recognition, )
PMC2786873__F9: ATF2, ATF3, ATF4, CDC42, EIF2A, RAC1
  Model of amino acid starvation-induced AARE-dependent transcription in human cells (Pathway Figure Optical Character Recognition, )
PMC3043627__F1: EIF4E, GSK3B, MTOR
  Simplified model for the intersection of signaling pathways regulating protein synthesis and degradation (Pathway Figure Optical Character Recognition, )
PMC3186711__F8: MAL, MYD88, TLR4, TNF
  A model of the role of TLR4 signaling pathways in regulating TNFA expression (Pathway Figure Optical Character Recognition, )
PMC2775177__F1: ATF4, ATF6, EIF2A, XBP1
  Branches of the UPR signalling pathway (Pathway Figure Optical Character Recognition, )
PMC3104565__F1: DOK7, FYN, LRP4, MAP2K7, MUSK
  Simplified diagrams for agrin-induced signaling (Pathway Figure Optical Character Recognition, )
PMC2830572__F1: EPO, EPOR, GATA2, HIF1A
  TNF A inhibits erythropoiesis by direct and indirect effects (Pathway Figure Optical Character Recognition, )
PMC2787898__F1: IRF3, MYD88, TIRAP, TLR4, TRAF6
  TRIF-dependent signaling pathway is not required for acute cerebral ischemia/reperfusion injury in mice (Pathway Figure Optical Character Recognition, )

Collection: PFOCR Pathway Figure Associations 2024
